Gene list: c-terminal protein amino acid modification
Species: Homo sapiens
Database: Harmonizome dataset GO Biological Process Annotations 2015
Description: The alteration of the C-terminal amino acid residue in a protein. (Gene Ontology, GO_0018410)
Link: http://amigo.geneontology.org/amigo/term/GO:0018410
Set type: biological process

Genes (37):
AGBL1, AGBL4, AGTPBP1, ATG12, ATG4A, ATG4B, ATG4C, ATG4D, ATG5, ATG7, DPM1, DPM2, DPM3, GPAA1, ICMT, LCMT1, PGAP1, PIGA, PIGB, PIGC, PIGF, PIGG, PIGH, PIGK, PIGL,
PIGM, PIGN, PIGO, PIGP, PIGQ, PIGS, PIGT, PIGU, PIGV, PIGW, PIGX, PLAUR
